# Irregularly Shaped Pupil MP:0001319

Organism: Mus musculus
Source: Enrichr library MGI Mammalian Phenotype Level 4 2024
Set type: genes associated with a phenotype
Resource: http://www.informatics.jax.org/

Genes (35):
Slc20a2 Sema3e Sh3pxd2b Pitx2 Sox2 Podn Gja1 Efna5 Adamtsl4 Fgf7 Ppfia3 Wnt2b Foxc1 Flna Hsf4 Masp1 Ppp2r5c Col4a3 Hsd17b4 Lmx1b Jag1 Col4a1 Eps15l1 Ttc39c Bmpr1b
Nxn Igsf9b U2af1 Slc44a1 Col18a1 Pax6 Bmp4 Pkig Elavl2 Ncald
